RPS26 (Homo sapiens): relations recorded in curated interaction databases

RPS26 interacts with ACE2 (BioGRID) [PMID 36057605]; ACO2 (BioGRID) [PMID 27684187]; ACTA2 (BioGRID) [PMID 22939629]; ACTC1 (BioGRID) [PMID 30890647]; ADARB1 (BioGRID) [PMID 33961781]; AGO1 (IntAct) [PMID 17932509]; AGO2 (IntAct) [PMID 17932509]; AGO4 (IntAct/BioGRID) [PMID 19167051]; ANLN (BioGRID) [PMID 31586073]; APOE (BioGRID) [PMID 27684187]; APP (BioGRID) [PMID 21244100, 21832049]; ARID4B (BioGRID) [PMID 26344197]; ARIH2 (BioGRID) [PMID 31253590]; ATF1 (BioGRID) [PMID 35271311]; ATG13 (BioGRID) [PMID 35271311]; ATG4B (BioGRID) [PMID 35271311]; BAG1 (BioGRID) [PMID 34428256]; BAP1 (BioGRID) [PMID 35446349]; BCL2L1 (BioGRID) [PMID 27684187]; BIRC3 (BioGRID) [PMID 30948266]; BMI1 (IntAct) [PMID 34316702]; BRD2 (BioGRID) [PMID 30554943]; BRD3 (BioGRID) [PMID 30554943]; BRD4 (BioGRID) [PMID 30554943]; BRDT (BioGRID) [PMID 30554943].
RPS26 interacts with BTF3 (BioGRID) [PMID 33644029]; BTRC (BioGRID) [PMID 36199071]; BYSL (BioGRID) [PMID 22863883]; CAPRIN1 (BioGRID) [PMID 35271311]; CAPZB (BioGRID) [PMID 35271311]; CAVIN3 (BioGRID) [PMID 22939629]; CCNF (BioGRID) [PMID 36114006]; CD247 (IntAct) [PMID 24502978]; CD6 (BioGRID) [PMID 33961781]; CDH1 (BioGRID) [PMID 25468996]; CDH2 (BioGRID) [PMID 22939629]; CDK9 (BioGRID) [PMID 26209609]; CFTR (IntAct) [PMID 31324722, 36012204]; CIT (BioGRID) [PMID 31586073]; CLTA (BioGRID) [PMID 35271311]; CMTR1 (BioGRID) [PMID 30320910]; CTBP1 (IntAct) [PMID 31041561]; CTCF (BioGRID) [PMID 30459231, 35271311]; CUL3 (BioGRID) [PMID 35563538]; CUL4B (BioGRID) [PMID 28225217]; CUL7 (BioGRID) [PMID 24711643]; CYLD (BioGRID) [PMID 27591049]; DDRGK1 (BioGRID) [PMID 32807901]; DDX21 (BioGRID) [PMID 35271311]; DDX39A (BioGRID) [PMID 32393512].
RPS26 interacts with DDX6 (BioGRID) [PMID 35271311]; DHX9 (BioGRID) [PMID 22939629]; DIMT1 (BioGRID) [PMID 27684187]; DNAJC2 (BioGRID) [PMID 35271311]; DOT1L (BioGRID) [PMID 35850772]; DRG1 (BioGRID) [PMID 35271311]; DYNC1I2 (BioGRID) [PMID 22863883]; DYNC1LI2 (BioGRID) [PMID 22863883]; DYRK1A (BioGRID) [PMID 30773093]; ECE1 (BioGRID) [PMID 22939629]; ECPAS (BioGRID) [PMID 22863883]; EED (BioGRID) [PMID 24457600]; EFTUD2 (BioGRID) [PMID 28515276]; EIF1B (IntAct) [PMID 17353931]; EIF2S3 (BioGRID) [PMID 35271311]; EIF3A (BioGRID) [PMID 22863883]; EIF3B (BioGRID) [PMID 35271311]; EIF3CL (BioGRID) [PMID 22863883]; EIF3G (BioGRID) [PMID 35271311]; EIF3K (BioGRID) [PMID 22863883]; EIF4A1 (BioGRID) [PMID 22939629]; EIF4B (BioGRID) [PMID 29228324]; EIF5 (BioGRID) [PMID 35271311]; EP300 (BioGRID) [PMID 23728348]; ESR1 (IntAct/BioGRID) [PMID 21182205, 25604459, 31527615].
RPS26 interacts with ESR2 (IntAct) [PMID 21182203, 25604459]; EZH2 (BioGRID) [PMID 36517590]; FANCD2 (BioGRID) [PMID 31180492]; FAU (IntAct/BioGRID) [PMID 22863883, 22939629, 25901680, 29143818]; FBP1 (BioGRID) [PMID 32041737]; FBXO7 (BioGRID) [PMID 27503909]; FBXW7 (BioGRID) [PMID 33658012]; FN1 (IntAct/BioGRID) [PMID 19738201]; FUS (IntAct/BioGRID) [PMID 27460707, 35271311]; FZR1 (BioGRID) [PMID 33306668]; G3BP1 (BioGRID) [PMID 35271311]; G3BP2 (BioGRID) [PMID 35271311]; GRB2 (IntAct) [PMID 12577067]; GSK3A (BioGRID) [PMID 27684187]; GSPT1 (BioGRID) [PMID 35271311]; H1-1 (BioGRID) [PMID 33961781]; H3C1 (BioGRID) [PMID 26527279]; H3C10 (BioGRID) [PMID 26527279]; H3C11 (BioGRID) [PMID 26527279]; H3C12 (BioGRID) [PMID 26527279]; H3C2 (BioGRID) [PMID 26527279]; H3C3 (BioGRID) [PMID 26527279]; H3C4 (BioGRID) [PMID 26527279]; H3C6 (BioGRID) [PMID 26527279]; H3C7 (BioGRID) [PMID 26527279].
RPS26 interacts with H3C8 (BioGRID) [PMID 26527279]; HDAC6 (BioGRID) [PMID 35676659]; HEXIM1 (BioGRID) [PMID 29845934]; HMGB2 (BioGRID) [PMID 35271311]; HNRNPM (BioGRID) [PMID 22939629]; HNRNPU (BioGRID) [PMID 22939629]; HSP90AB1 (BioGRID) [PMID 22939629]; HSPA1A (BioGRID) [PMID 32687490]; HSPA1B (BioGRID) [PMID 32687490]; HSPA7 (BioGRID) [PMID 32687490]; HSPA8 (BioGRID) [PMID 32687490]; ILF2 (BioGRID) [PMID 22939629]; ILF3 (BioGRID) [PMID 22939629, 35271311]; INS (BioGRID) [PMID 32457219]; ISG15 (BioGRID) [PMID 33024031]; ITFG1 (BioGRID) [PMID 25437307]; JUN (IntAct) [PMID 25609649]; KDR (IntAct) [PMID 31585087]; KIF14 (BioGRID) [PMID 31586073]; KIF20A (BioGRID) [PMID 31586073]; KIF23 (BioGRID) [PMID 31586073]; L1TD1 (IntAct) [PMID 25702638]; LARP7 (BioGRID) [PMID 26725010, 29845934]; LIN28A (IntAct/BioGRID) [PMID 33961781, 34816099]; LOXL2 (BioGRID) [PMID 31409639].
RPS26 interacts with LRRK2 (IntAct) [PMID 31046837]; LYAR (IntAct) [PMID 17353931]; MAB21L2 (IntAct/BioGRID) [PMID 30833792]; MAGEB2 (IntAct/BioGRID) [PMID 17353931]; MAP2K3 (BioGRID) [PMID 27684187]; MAP3K14 (IntAct/BioGRID) [PMID 31980649]; MAPT (IntAct/BioGRID) [PMID 26269332, 35063084]; MAX (BIND) [PMID 12808131]; MCM2 (BioGRID) [PMID 25963833]; MDM2 (BioGRID) [PMID 23728348]; MECOM (BioGRID) [PMID 30462309]; MEN1 (BioGRID) [PMID 35850772]; MEPCE (BioGRID) [PMID 29845934]; METAP2 (BioGRID) [PMID 35271311]; METTL14 (IntAct/BioGRID) [PMID 29507755]; METTL3 (IntAct/BioGRID) [PMID 29507755]; MICALL2 (BioGRID) [PMID 36307841]; MKRN1 (BioGRID) [PMID 31640799]; MOV10 (BioGRID) [PMID 22939629]; MRPS11 (BioGRID) [PMID 22939629]; MYC (BIND/BioGRID) [PMID 12808131, 35013218, 36424410]; MYCN (BioGRID) [PMID 35013218]; NCAPH (BioGRID) [PMID 35271311]; NCL (BioGRID) [PMID 22939629, 27049334]; NDN (BioGRID) [PMID 32529326].
RPS26 interacts with NDRG1 (IntAct/BioGRID/HPRD) [PMID 17220478]; NDUFAF2 (BioGRID) [PMID 22939629]; NEDD8 (IntAct) [PMID 18274552]; NELFCD (BioGRID) [PMID 17353931]; NENF (BioGRID) [PMID 22939629]; NOTCH2 (BioGRID) [PMID 33961781]; NPM1 (BioGRID) [PMID 35271311]; NR2C2 (BioGRID) [PMID 30463901]; NR3C1 (BioGRID) [PMID 34610959]; NSD2 (BioGRID) [PMID 31248990]; NUP43 (BioGRID) [PMID 37689310]; OTX2 (IntAct/BioGRID) [PMID 32296183]; PAK4 (IntAct) [PMID 29100370]; PAN2 (BioGRID) [PMID 23398456]; PCBP1 (BioGRID) [PMID 27684187]; PDZD8 (BioGRID) [PMID 35271311]; PHB1 (BioGRID) [PMID 27025967]; PHLPP1 (BioGRID) [PMID 33397691]; PIH1D1 (BioGRID) [PMID 28515276]; PINX1 (IntAct) [PMID 17353931]; PLEKHA4 (BioGRID) [PMID 31091453]; PNO1 (BioGRID) [PMID 22863883]; PPIE (BioGRID) [PMID 27684187]; PPP1CC (IntAct/BioGRID) [PMID 28330616, 30344098]; PPT2 (BioGRID) [PMID 22939629].
RPS26 interacts with PRC1 (BioGRID) [PMID 31586073]; PRDM16 (IntAct/BioGRID) [PMID 24981860]; PRICKLE1 (BioGRID) [PMID 25763846]; PRICKLE2 (BioGRID) [PMID 25763846]; PRKN (BioGRID) [PMID 32929329, 35256949]; PRKRA (BioGRID) [PMID 33961781]; PRPF8 (BioGRID) [PMID 28515276]; PRUNE2 (BioGRID) [PMID 22863883]; PSME3 (BioGRID) [PMID 29934401]; PSPC1 (BioGRID) [PMID 35271311]; PTEN (BioGRID) [PMID 26561776, 31685992]; PYM1 (BioGRID) [PMID 22863883]; RACK1 (IntAct/BioGRID) [PMID 25901680, 29143818, 35271311]; RARA (BioGRID) [PMID 35271311]; RBM14 (BioGRID) [PMID 35271311]; RBM39 (BioGRID) [PMID 28302793, 35271311]; RBM42 (BioGRID) [PMID 35271311]; RBM8A (BioGRID) [PMID 35271311]; RECQL4 (BioGRID) [PMID 29229926]; REL (BioGRID) [PMID 27609421]; REST (BioGRID) [PMID 27976729]; RHOBTB2 (BioGRID) [PMID 31871319]; RHOT2 (BioGRID) [PMID 22939629]; RIOK3 (BioGRID) [PMID 35271311]; RNF113A (BioGRID) [PMID 35819319].
RPS26 interacts with RNF123 (BioGRID) [PMID 29676528]; RNF2 (BioGRID) [PMID 24457600]; RPL10 (IntAct/BioGRID) [PMID 22939629, 26344197, 26496610]; RPL10A (IntAct/BioGRID) [PMID 22939629, 25901680, 26344197, 29143818]; RPL10L (IntAct/BioGRID) [PMID 22939629, 25901680, 29143818]; RPL11 (IntAct/BioGRID) [PMID 22939629, 25901680, 26344197, 29143818, 35271311]; RPL12 (BioGRID) [PMID 22939629, 26344197]; RPL13 (IntAct/BioGRID) [PMID 25901680, 26344197, 29143818]; RPL13A (IntAct/BioGRID) [PMID 25901680, 26344197, 29143818]; RPL14 (IntAct/BioGRID) [PMID 22939629, 25901680, 26344197, 29143818]; RPL15 (IntAct/BioGRID) [PMID 22939629, 25901680, 26344197, 29143818]; RPL17 (IntAct/BioGRID) [PMID 22939629, 25901680, 29143818]; RPL18 (IntAct/BioGRID) [PMID 22939629, 25901680, 26344197, 29143818]; RPL18A (IntAct/BioGRID) [PMID 22939629, 25901680, 26344197, 29143818]; RPL19 (IntAct/BioGRID) [PMID 22939629, 25901680, 26344197, 29143818, 35271311]; RPL21 (IntAct/BioGRID) [PMID 22939629, 25901680, 26344197, 29143818]; RPL22 (IntAct/BioGRID) [PMID 22939629, 25901680, 26344197, 29143818]; RPL23 (IntAct/BioGRID) [PMID 22939629, 25901680, 26344197, 29143818]; RPL23A (IntAct/BioGRID) [PMID 22939629, 25901680, 26344197, 29143818]; RPL24 (IntAct/BioGRID) [PMID 22939629, 25901680, 26344197, 29143818]; RPL26 (IntAct/BioGRID) [PMID 25901680, 26344197, 29143818]; RPL26L1 (BioGRID) [PMID 26344197]; RPL27 (IntAct/BioGRID) [PMID 22939629, 25901680, 26344197, 29143818]; RPL27A (IntAct/BioGRID) [PMID 25901680, 26344197, 29143818]; RPL28 (IntAct) [PMID 25901680, 29143818].
RPS26 interacts with RPL29 (IntAct/BioGRID) [PMID 22939629, 25901680, 29143818]; RPL3 (IntAct/BioGRID) [PMID 22939629, 25901680, 26344197, 29143818]; RPL30 (IntAct/BioGRID) [PMID 22939629, 25901680, 26344197, 29143818]; RPL31 (IntAct/BioGRID) [PMID 22939629, 25901680, 26344197, 29143818]; RPL32 (IntAct/BioGRID) [PMID 22939629, 25901680, 29143818]; RPL34 (IntAct/BioGRID) [PMID 25901680, 26344197, 29143818]; RPL35 (IntAct/BioGRID) [PMID 25901680, 26344197, 29143818]; RPL35A (IntAct) [PMID 25901680, 29143818]; RPL36 (IntAct/BioGRID) [PMID 25901680, 26344197, 29143818]; RPL36A (IntAct) [PMID 25901680, 29143818]; RPL37 (IntAct) [PMID 25901680, 29143818]; RPL37A (IntAct/BioGRID) [PMID 22939629, 25901680, 26344197, 29143818]; RPL38 (IntAct/BioGRID) [PMID 25901680, 26344197, 29143818]; RPL39 (IntAct) [PMID 25901680, 29143818]; RPL3L (BioGRID) [PMID 26344197]; RPL4 (IntAct/BioGRID) [PMID 22939629, 25901680, 26344197, 29143818, 35271311]; RPL41 (IntAct) [PMID 25901680, 29143818]; RPL5 (IntAct/BioGRID) [PMID 22939629, 25901680, 26344197, 29143818, 35271311]; RPL6 (IntAct/BioGRID) [PMID 22939629, 25901680, 26344197, 29143818]; RPL7 (IntAct/BioGRID) [PMID 22939629, 25901680, 26344197, 29143818]; RPL7A (IntAct/BioGRID) [PMID 22939629, 25901680, 26344197, 29143818, 33961781]; RPL8 (IntAct/BioGRID) [PMID 22939629, 25901680, 26344197, 29143818]; RPL9 (IntAct/BioGRID) [PMID 22939629, 25901680, 26344197, 29143818]; RPL9P7 (IntAct/BioGRID) [PMID 22939629, 25901680, 26344197, 29143818]; RPL9P8 (IntAct/BioGRID) [PMID 22939629, 25901680, 26344197, 29143818].
RPS26 interacts with RPLP0 (BioGRID) [PMID 22939629, 26344197, 33961781]; RPLP0P6 (BioGRID) [PMID 22939629]; RPLP1 (BioGRID) [PMID 22939629, 26344197]; RPLP2 (BioGRID) [PMID 22939629, 26344197]; RPN2 (BioGRID) [PMID 36168628]; RPS10 (IntAct/BioGRID) [PMID 22863883, 22939629, 25901680, 26344197, 29143818, 33961781]; RPS10P5 (BioGRID) [PMID 22939629]; RPS11 (IntAct/BioGRID) [PMID 20951136, 22939629, 25901680, 26344197, 29143818]; RPS12 (IntAct/BioGRID) [PMID 20951136, 22863883, 22939629, 26344197, 29143818]; RPS13 (IntAct/BioGRID) [PMID 22863883, 22939629, 25901680, 26344197, 29143818]; RPS14 (IntAct/BioGRID) [PMID 20951136, 22863883, 22939629, 25901680, 26344197, 29143818]; RPS15 (IntAct/BioGRID) [PMID 22939629, 25901680, 29143818]; RPS15A (IntAct/BioGRID) [PMID 22863883, 22939629, 25901680, 26344197, 29143818]; RPS16 (IntAct/BioGRID) [PMID 20951136, 22863883, 22939629, 25901680, 26344197, 29143818 and 1 more]; RPS17 (IntAct/BioGRID) [PMID 20951136, 22939629, 25901680, 26344197, 29143818]; RPS18 (IntAct/BioGRID) [PMID 22863883, 25901680, 26344197, 29143818]; RPS19 (IntAct/BioGRID) [PMID 20951136, 22863883, 22939629, 25901680, 26344197, 29143818 and 1 more]; RPS2 (IntAct/BioGRID) [PMID 22863883, 22939629, 25901680, 26344197, 29143818]; RPS20 (IntAct/BioGRID) [PMID 20951136, 22863883, 22939629, 25901680, 26344197, 29143818]; RPS21 (IntAct/BioGRID) [PMID 20951136, 22939629, 25901680, 29143818]; RPS23 (IntAct/BioGRID) [PMID 22863883, 22939629, 25901680, 26344197, 29143818]; RPS24 (IntAct/BioGRID) [PMID 22863883, 22939629, 25901680, 29143818]; RPS25 (IntAct/BioGRID) [PMID 20951136, 22863883, 22939629, 25901680, 26344197, 29143818]; RPS27 (IntAct/BioGRID) [PMID 22863883, 25901680, 29143818]; RPS27A (IntAct/BioGRID) [PMID 22939629, 25901680, 29143818].
RPS26 interacts with RPS28 (IntAct/BioGRID) [PMID 20951136, 22863883, 25901680, 29143818]; RPS29 (IntAct/BioGRID) [PMID 20951136, 22863883, 25901680, 29143818]; RPS3 (IntAct/BioGRID) [PMID 22863883, 22939629, 25901680, 26344197, 29143818]; RPS3A (IntAct/BioGRID) [PMID 22863883, 22939629, 25901680, 26344197, 29143818]; RPS4X (IntAct/BioGRID) [PMID 22863883, 22939629, 25901680, 26344197, 29143818]; RPS5 (IntAct/BioGRID) [PMID 22863883, 22939629, 25901680, 26344197, 29143818]; RPS6 (IntAct/BioGRID) [PMID 22863883, 22939629, 25901680, 26344197, 29143818]; RPS6KB2 (BioGRID) [PMID 30320934]; RPS7 (IntAct/BioGRID) [PMID 22863883, 25901680, 26344197, 29143818]; RPS8 (IntAct/BioGRID) [PMID 22863883, 22939629, 25901680, 26344197, 29143818]; RPS9 (IntAct/BioGRID) [PMID 22863883, 25901680, 26344197, 29143818]; RPSA (IntAct/BioGRID) [PMID 22939629, 25901680, 26344197, 29143818]; RRP1B (IntAct) [PMID 20926688]; RRS1 (BioGRID) [PMID 33961781]; RUFY1 (BioGRID) [PMID 36282215]; SDCBP (IntAct/BioGRID) [PMID 32296183]; SEC61B (BioGRID) [PMID 35271311]; SERBP1 (BioGRID) [PMID 22863883]; SIRT7 (BioGRID) [PMID 22586326]; SLC25A1 (BioGRID) [PMID 22939629, 26344197]; SND1 (BioGRID) [PMID 22863883]; SNRNP70 (BioGRID) [PMID 29802200]; SPOP (BioGRID) [PMID 32905556]; SPRTN (BioGRID) [PMID 33567341]; SQSTM1 (BioGRID) [PMID 33545068].
RPS26 interacts with SRP19 (BioGRID) [PMID 35271311]; SRP68 (BioGRID) [PMID 35271311]; SRP72 (BioGRID) [PMID 35271311]; SRP9 (BioGRID) [PMID 35271311]; SRPK2 (BioGRID) [PMID 26167880]; SSB (BioGRID) [PMID 35271311]; STXBP5L (BioGRID) [PMID 25002582]; TAF1 (BIND) [PMID 12808131]; TFCP2 (BioGRID) [PMID 31501420]; TIPARP (BioGRID) [PMID 35439318]; TMED2 (BioGRID) [PMID 26344197]; TMEM165 (BioGRID) [PMID 22939629]; TNF (BioGRID) [PMID 27545878]; TNIP2 (BioGRID) [PMID 27609421]; TNS3 (IntAct) [PMID 31585087]; TOP1 (BioGRID) [PMID 35271311]; TP53 (BioGRID) [PMID 23443559, 23728348]; TPT1 (BioGRID) [PMID 35271311]; TRIM25 (BioGRID) [PMID 29117863]; TRIM28 (BioGRID) [PMID 29955894]; TRIM31 (BioGRID) [PMID 34650049]; TRIM37 (BioGRID) [PMID 33194618]; TRIM67 (BioGRID) [PMID 36215168]; TSR1 (BioGRID) [PMID 22863883]; TSR2 (IntAct/BioGRID/HPRD) [PMID 16189514, 19060904, 25416956, 30201955, 32296183, 35271311].
RPS26 interacts with TUFM (BioGRID) [PMID 22939629]; UBA52 (IntAct) [PMID 25901680, 29143818]; UBE2O (BioGRID) [PMID 36273042]; UBE3A (IntAct) [PMID 29426014]; UBL4A (BioGRID) [PMID 23246001]; VAPA (BioGRID) [PMID 26344197]; VCAM1 (IntAct) [PMID 22623428]; VRK1 (BioGRID) [PMID 28927264]; WDR26 (BioGRID) [PMID 22863883]; WDR77 (BioGRID) [PMID 28977470]; YAP1 (BioGRID) [PMID 31501420]; ZC3H18 (BioGRID) [PMID 29298432]; ZRANB1 (BioGRID) [PMID 35944360].
RPS26 is in a complex with FAU (IntAct/CORUM) [PMID 14681386, 14681455, 15883184, 25901680, 30075139]; RACK1 (IntAct) [PMID 14681455, 25901680, 30075139]; RNA18S5 (IntAct) [PMID 14681455, 25901680, 30075139]; RPL10 (CORUM) [PMID 14681386]; RPL10A (CORUM) [PMID 14681386]; RPL11 (CORUM) [PMID 14681386]; RPL12 (CORUM) [PMID 14681386]; RPL13 (CORUM) [PMID 14681386]; RPL13A (CORUM) [PMID 14681386]; RPL14 (CORUM) [PMID 14681386]; RPL15 (CORUM) [PMID 14681386]; RPL17 (CORUM) [PMID 14681386]; RPL18 (CORUM) [PMID 14681386]; RPL18A (CORUM) [PMID 14681386]; RPL19 (CORUM) [PMID 14681386]; RPL21 (CORUM) [PMID 14681386]; RPL22 (CORUM) [PMID 14681386]; RPL23 (CORUM) [PMID 14681386]; RPL23A (CORUM) [PMID 14681386]; RPL24 (CORUM) [PMID 14681386]; RPL26 (CORUM) [PMID 14681386]; RPL27 (CORUM) [PMID 14681386]; RPL27A (CORUM) [PMID 14681386]; RPL28 (CORUM) [PMID 14681386]; RPL29 (CORUM) [PMID 14681386].
RPS26 is in a complex with RPL3 (CORUM) [PMID 14681386]; RPL30 (CORUM) [PMID 14681386]; RPL31 (CORUM) [PMID 14681386]; RPL32 (CORUM) [PMID 14681386]; RPL34 (CORUM) [PMID 14681386]; RPL35 (CORUM) [PMID 14681386]; RPL35A (CORUM) [PMID 14681386]; RPL36 (CORUM) [PMID 14681386]; RPL36A (CORUM) [PMID 14681386]; RPL37 (CORUM) [PMID 14681386]; RPL37A (CORUM) [PMID 14681386]; RPL38 (CORUM) [PMID 14681386]; RPL39 (CORUM) [PMID 14681386]; RPL4 (CORUM) [PMID 14681386]; RPL41 (CORUM) [PMID 14681386]; RPL5 (CORUM) [PMID 14681386]; RPL6 (CORUM) [PMID 14681386]; RPL7 (CORUM) [PMID 14681386]; RPL7A (CORUM) [PMID 14681386]; RPL8 (CORUM) [PMID 14681386]; RPL9 (CORUM) [PMID 14681386]; RPL9P7 (CORUM) [PMID 14681386]; RPL9P8 (CORUM) [PMID 14681386]; RPLP0 (CORUM) [PMID 14681386]; RPLP1 (CORUM) [PMID 14681386].
RPS26 is in a complex with RPLP2 (CORUM) [PMID 14681386]; RPS10 (IntAct/CORUM) [PMID 14681386, 14681455, 15883184, 25901680, 30075139]; RPS11 (IntAct/CORUM) [PMID 14681386, 14681455, 15883184, 25901680, 30075139]; RPS12 (IntAct/CORUM) [PMID 14681386, 14681455, 15883184, 25901680, 30075139]; RPS13 (IntAct/CORUM) [PMID 14681386, 14681455, 15883184, 25901680, 30075139]; RPS14 (IntAct/CORUM) [PMID 14681386, 14681455, 15883184, 25901680, 30075139]; RPS15 (IntAct/CORUM) [PMID 14681386, 14681455, 15883184, 25901680, 30075139]; RPS15A (IntAct/CORUM) [PMID 14681386, 14681455, 15883184, 25901680, 30075139]; RPS16 (IntAct/CORUM) [PMID 14681386, 14681455, 15883184, 25901680, 30075139]; RPS17 (IntAct/CORUM) [PMID 14681386, 14681455, 15883184, 25901680, 30075139]; RPS18 (IntAct/CORUM) [PMID 14681386, 14681455, 15883184, 25901680, 30075139]; RPS19 (IntAct/CORUM) [PMID 14681386, 14681455, 15883184, 25901680, 30075139]; RPS2 (IntAct/CORUM) [PMID 14681386, 14681455, 15883184, 25901680, 30075139]; RPS20 (IntAct/CORUM) [PMID 14681386, 14681455, 15883184, 25901680, 30075139]; RPS21 (IntAct/CORUM) [PMID 14681386, 14681455, 15883184, 25901680, 30075139]; RPS23 (IntAct/CORUM) [PMID 14681386, 14681455, 15883184, 25901680, 30075139]; RPS24 (IntAct/CORUM) [PMID 14681386, 14681455, 15883184, 25901680, 30075139]; RPS25 (IntAct/CORUM) [PMID 14681386, 14681455, 15883184, 25901680, 30075139]; RPS27 (CORUM) [PMID 14681386]; RPS27A (IntAct/CORUM) [PMID 14681386, 14681455, 15883184, 25901680, 30075139]; RPS28 (IntAct/CORUM) [PMID 14681386, 14681455, 15883184, 25901680, 30075139]; RPS29 (IntAct/CORUM) [PMID 14681386, 14681455, 15883184, 25901680, 30075139]; RPS3 (IntAct/CORUM) [PMID 14681386, 14681455, 15883184, 25901680, 30075139]; RPS3A (IntAct/CORUM) [PMID 14681386, 14681455, 15883184, 25901680, 30075139]; RPS4X (CORUM) [PMID 14681386, 15883184].
RPS26 is in a complex with RPS4Y1 (CORUM) [PMID 14681386]; RPS5 (IntAct/CORUM) [PMID 14681386, 14681455, 15883184, 25901680, 30075139]; RPS6 (IntAct/CORUM) [PMID 14681386, 14681455, 15883184, 25901680, 30075139]; RPS7 (IntAct/CORUM) [PMID 14681386, 14681455, 15883184, 25901680, 30075139]; RPS8 (IntAct/CORUM) [PMID 14681386, 14681455, 15883184, 25901680, 30075139]; RPS9 (IntAct/CORUM) [PMID 14681386, 14681455, 15883184, 25901680, 30075139]; RPSA (IntAct/CORUM) [PMID 14681386, 14681455, 15883184, 25901680, 30075139]; UBA52 (CORUM) [PMID 14681386].